Organism: Candida albicans SC5314
Source: Candida Genome Database phenotype annotations

Genes whose perturbation gives this phenotype (1):
- ARO1 (Aro1p): repressible, heterozygous diploid, classical genetics, under repressive conditions PMID:39918333

Phenotype: resistance to chemicals: decreased (carvacrol)
Parent terms: is a resistance to chemicals: decreased
